Organism: Homo sapiens
Source: Orphanet rare diseases and associated genes

Associated genes (3):
- XPNPEP3 (X-prolyl aminopeptidase 3): disease-causing germline mutation(s), PMID:20179356
- MAPKBP1 (mitogen-activated protein kinase binding protein 1): disease-causing germline mutation(s) (loss of function), PMID:28089251
- NPHP3 (nephrocystin 3): disease-causing germline mutation(s)

Disease: Late-onset nephronophthisis
Identifier: ORPHA:93589
Parent terms: is a Nephronophthisis
